Organism: Homo sapiens
Source: Harmonizome dataset DISEASES Text-mining Gene-Disease Association Evidence Scores
Set type: disease
Association: gene-disease associations from automated text-mining of biomedical literature
Measurement: association by text-mining

Genes (110):
VIM, HS1BP3, LINGO1, DRD3, LINGO2, CAMP, FUS, LINGO4, ANO3, GABRR3, LAPTM4A, RTN4R, PUM2, SLC1A2, GCH1, GABRQ, GIGYF2, RPGRIP1L, LRRK2, NADK, SLC6A3, GABRR2, MANF, SYT12, HNMT,
GABRR1, TAF15, TIMM23, BTBD9, CALB1, SYT11, GABRA4, ACMSD, FMR1, HIP1R, CACNA1G, OMD, RBPMS, EIF4G1, TOMM20, CCDC62, C9orf72, MCCC1, CHM, GABRE, PPP2R2B, CYP2C19, GABRA1, STK39, PORCN,
HTRA2, SLC20A2, NONO, TAS1R1, ADORA1, ADRB2, THAP1, FGF20, GJD2, HRC, VPS35, PRRT2, NUDT10, MAPT, PANK1, RGMB, SGCE, FRS2, SCG2, PDXK, ATG4C, GRM4, CYP2C9, SNCAIP, ABCB6,
GBA1, CHGB, MRPL49, COMT, SETX, AR, MATN3, LST1, HNRNPA1, PANK2, GABBR1, ALAD, CYP2C8, NEFM, A2M, MIXL1, HNRNPA2B1, TRPV4, EWSR1, FEN1, CYP2D7, MEIS1, PRKN, CYP2D6, MAOB,
AGL, ASS1, GDNF, TH, RET, PRSS21, ADH1B, NEFH, ADORA2A, AFF2

Set: essential tremor
A movement disorder that causes involuntary tremors, especially in the hands. It occurs alone without other neurological signs and symptoms. (Human Disease Ontology, DOID_4990)
